# AZEPEXOLE

Organism: Homo sapiens
Source: Probes & Drugs

Targets (8):
- LMNA (lamin A/C): biochemical pActivity 6.7
- BLM (BLM RecQ like helicase): biochemical pActivity 4.65
- TGR: biochemical pActivity 5.25
- CYP3A4 (cytochrome P450 family 3 subfamily A member 4): biochemical pActivity 6.0
- PMP22 (peripheral myelin protein 22): biochemical pActivity 4.07
- TSHR (thyroid stimulating hormone receptor): biochemical pActivity 8.2
- CHRM1 (cholinergic receptor muscarinic 1): biochemical pActivity 4.97
- HSD17B10 (hydroxysteroid 17-beta dehydrogenase 10): biochemical pActivity 4.4
